# Hantavirus hemorrhagic fever with renal syndrome

Organism: Rattus norvegicus
Source: Alliance of Genome Resources disease annotations
Evidence codes: IEA electronic annotation

A viral infectious disease that is a hemorrhagic fever, located in kidney, has material basis in Orthohantavirus dobravaense, Orthohantavirus hantanense, Orthohantavirus puumalaense, or Orthohantavirus seoulense, which are carried and transmitted by rodents. The infection has symptom headache, has symptom fever, has symptom muscle pains, has symptom facial flush, has symptom petechiae, has symptom proteinuria, and has symptom renal failure.

Associated genes (10):
- Apoc3 (apolipoprotein C3): marker via orthology, IEA based on APOC3 (Hsa)
- Il2ra (interleukin 2 receptor subunit alpha): marker via orthology, IEA based on IL2RA (Hsa)
- RT1-Db2 (RT1 class II, locus Db2): implicated via orthology, IEA based on HLA-DRB1 (Hsa), HLA-DRB5 (Hsa)
- Alb (albumin): marker via orthology, IEA based on ALB (Hsa)
- Ifng (interferon gamma): marker via orthology, IEA based on IFNG (Hsa)
- Cd163 (CD163 molecule): marker via orthology, IEA based on CD163 (Hsa)
- RT1-Db1 (RT1 class II, locus Db1): implicated via orthology, IEA based on HLA-DRB1 (Hsa), HLA-DRB5 (Hsa)
- Il1rl1 (interleukin 1 receptor-like 1): marker via orthology, IEA based on IL1RL1 (Hsa)
- Itgb3 (integrin subunit beta 3): marker via orthology, IEA based on ITGB3 (Hsa)
- Il33 (interleukin 33): marker via orthology, IEA based on IL33 (Hsa)

Further genes annotated to more specific terms (1):
- Foxp3 (forkhead box P3)

Identifier: DOID:11266
Synonyms: epidemic hemorrhagic fever; hemorrhagic fever renal syndrome; hemorrhagic fever with renal syndrome; hemorrhagic nephroso nephritis; hemorrhagic nephrosonephritis; HFRS
Parent terms: is a syndrome; is a kidney disease; is a Viral Hemorrhagic Fevers; is a Hantavirus Infections
Child terms with annotated genes: Korean hemorrhagic fever (2)
